# FAM200B (zinc finger BED-type containing 11)

Organism: Homo sapiens
Source: ChEA3 tissue library, prostate
Content: genes co-expressed with the factor in samples of this tissue

Co-expressed genes (300):
COMMD1, CEP19, EAPP, KGD4, SMIM20, CISD2, RPL14, MISO1, PTRHD1, MED7, LIAS, RNF7, ACOT13, PPP2R3C, RWDD2B, ZNF271P, RMND1, ARL6IP5, RPL34, NSA2, MRPS18C, UFC1, HADHA, UBA3, MRPL1,
AIMP1, COA5, RPL35A, TMEM14B, CCDC25, NFU1, CHCHD5, SRP19, MRPS21, NPRL2, THOC7, ING2, KHK, ARV1, OCIAD1, TRAM1L1, SKAP2, ATP6V1E2, UQCC5, RPS27, RPL32, MRPL53, MRPL33, HDDC2, LAMTOR2,
TRMT1L, FAM229B, PECR, ZCRB1, PGRMC2, SEC62, UQCRQ, AASDH, FRG1, TMEM267, NUDT2, DNAJC19, CHCHD7, TMEM18, LDAH, TUSC2, SNAPIN, RPL9P8, STAG3L4, RETREG1, TSNAX, MED31, ATP5ME, SMIM19, ZCCHC10,
THEM4, GBA1, RPL31, DDX43, GNPDA2, KCTD6, BOLA3, NKIRAS1, TMA16, C1D, TBCA, XTBD1, RPL37, PPP1R7, ORMDL2, SERF1A, OST4, EMC3, RPS27A, BRK1, ING3, NDUFAF2, DPY30, BRDT, NICOL1,
TRMT10A, GTPBP8, NDUFA2, ULBP1, RPL5, MBD4, DYNLT2B, STK16, TMA7, TPMT, GNG10, CTD-2124B8.2, PSMD4, AL592183.1, PIGX, ZIC1, POLR3GL, RP11-29H23.5, IAH1, SUMO1, AGA, TCEAL8, SRP14, GGPS1, MRFAP1,
NENF, GTF2H5, SRP72, JAGN1, ABHD14A, SCNM1, RNASEH1, TMEM128, DPM3, HPF1, CWC27, CHURC1, METAP2, CCDC110, SLC66A3, PDHB, EXOSC9, BORCS7, UBE2E2, GRK4, ATPSCKMT, RAB13, TMEM17, COPS4, TIMM8B,
TAF7, CCDC59, ZIC4, MCUR1, ARL13B, MIX23, HSBP1, TRMT61B, ALG6, COX17, SUCLG1, TIGD6, NSL1, POLE4, CCDC121, UBE2D4, RPS3AP5, ATP5MG, DALRD3, MTX1, FBXO4, ITGB1BP1, ACADM, AK6, BLOC1S5,
RAB29, EIF1B, CAMLG, SLC35D2, NDUFC1, TMEM140, FAM86EP, BBS7, ZNF2, MRFAP1L1, RP11-561B11.2, COPS6, COPS9, SNRNP27, TEC, AGBL5, ATP5F1E, ACTR8, GUF1, C4orf33, RPL38, PIGM, SSB, PEX7, TENT4B,
ALKBH4, TPRKB, NDUFS6, TDRKH, RAD1, ZMAT2, SFMBT1, SNX17, CCNI2, PIN4, FGFBP3, CGREF1, FIS1, SMARCAL1, FRG1CP, SHOX2, BLOC1S1, BABAM2, TREX1, RPL37A, EEF1B2, JTB, PMPCB, KIAA1586, C2orf76,
SELENOT, RAD17, SNAP29, MEA1, PARK7, RPS23, SERF1B, FIBP, GP5, PCDHB6, TOMM7, YBEY, SMYD3, ASTE1, BROX, LSMEM2, ATRAID, MORN2, NDUFB3, NDUFS4, MKRN2OS, WARS2, NDUFA6, MALSU1, MDH1,
RBMX2, QRSL1, TRAPPC2L, CRIPT, TMEM245, SLC66A1LP, UQCC2, TMEM223, S100A13, VPS45, BTF3, RPS3A, SNRNP48, HAX1, UBE2V2, RPL31P11, CETN3, VPS72, TTC33, LAMTOR3, COA6, FSAF1, FIG4, LYPLAL1, BPNT1,
ENSA, PIGF, SPCS1, PMS2P5, HOXC9, GLB1L, VTA1, COQ2, XXYLT1, PRKAR2B, THAP1, GNPAT, SLC25A17, RWDD1, AGGF1, COIL, GRPEL1, SIL1, ARLN, LEPROTL1, DAW1, BLOC1S4, ERP29, SRD5A3, JAKMIP1
